Organism: Homo sapiens
Source: miEAA, NPInter mature

microRNAs (1):
hsa-miR-129-5p

microRNA set: NONHSAG041934
